# retinoid metabolic process

Organism: Homo sapiens
Source: Harmonizome dataset GO Biological Process Annotations 2023
Set type: biological process
Association: gene-biological process associations from curated gene annotations
Measurement: association by literature curation

The chemical reactions and pathways involving retinoids, any member of a class of isoprenoids that contain or are derived from four prenyl groups linked head-to-tail. Retinoids include retinol and retinal and structurally similar natural derivatives or synthetic compounds, but need not have vitamin A activity. (Gene Ontology, GO_0001523)

Genes (41):
ABCA4, ADH1B, ADH4, ADH7, AKR1B1, AKR1B10, AKR1C1, AKR1C3, AKR1C4, ALDH1A1, ALDH1A2, ALDH1A3, ALDH8A1, ARID4A, AWAT2, BCO1, BCO2, CYP1B1, CYP27C1, CYP4V2, DHRS3, DHRS4, DHRS4L1, DHRS4L2, E2F1,
KDM5A, LRAT, LRP1, LRP2, LRP8, NAPEPLD, PLB1, RARRES2, RDH10, RDH11, RDH12, RDH13, RDH5, RLBP1, RPE65, SDR16C5

Link: http://amigo.geneontology.org/amigo/term/GO_0001523
